diabetes insipidus
Rattus norvegicus, Alliance of Genome Resources disease annotations

A kidney disease that is characterized by polydipsia and polyuria with a dilute urine having a specific gravity less than 1.010, hypernatremia, and dehydration.

Identifier: DOID:9409
Parent terms: is a pituitary gland disease; is a kidney disease
Child terms with annotated genes: central diabetes insipidus (1); Wolfram syndrome (3); nephrogenic diabetes insipidus (11)
Evidence codes: IAGP association of genotype and phenotype; IEA electronic annotation; IEP expression pattern; IMP mutant phenotype

Associated genes (9):
- Aqp2 (aquaporin 2): implicated, IAGP PMID:10919858
- Avp (arginine vasopressin): implicated, IAGP (Avp<di>) PMID:10919858; IMP (Avp<di>) PMID:9396613; IAGP (Avp<di>) PMID:6717565; 7 more | implicated via orthology, IEA based on AVP (Hsa)
- Bglap (bone gamma-carboxyglutamate protein): marker via orthology, IEA based on BGLAP (Hsa)
- Gh1 (growth hormone 1): marker via orthology, IEA based on GH1 (Hsa)
- Has2 (hyaluronan synthase 2): marker, IEP PMID:19496322
- Prps1 (phosphoribosyl pyrophosphate synthetase 1): implicated via orthology, IEA based on PRS4 (Sce)
- Prps1l1 (phosphoribosyl pyrophosphate synthetase 1-like 1): implicated via orthology, IEA based on PRS4 (Sce)
- Prps1l3 (phosphoribosyl pyrophosphate synthetase 1-like 3): implicated via orthology, IEA based on PRS4 (Sce)
- Prps2 (phosphoribosyl pyrophosphate synthetase 2): implicated via orthology, IEA based on PRS4 (Sce)

Further genes annotated to more specific terms (13):
- Wfs1 (wolframin ER transmembrane glycoprotein)
- Stim1 (stromal interaction molecule 1)
- mt-Nd1 (NADH dehydrogenase 1, mitochondrial)
- Grn (granulin precursor)
- Rnf40 (ring finger protein 40)
- Uox (urate oxidase)
- Scnn1a (sodium channel epithelial 1 subunit alpha)
- Slc4a4 (solute carrier family 4 member 4)
- Aqp3 (aquaporin 3 (Gill blood group))
- Cisd2 (CDGSH iron sulfur domain 2)
- Sirt1 (sirtuin 1)
- Clcnka (chloride voltage-gated channel Ka)
- Avpr2 (arginine vasopressin receptor 2)
